transforming growth factor beta receptor binding
Mus musculus, Gene Ontology annotations

Binding to a transforming growth factor beta receptor.

Identifier: GO:0005160
Synonyms: TGF-beta receptor binding; TGFbeta receptor binding
Parent terms: is a cytokine receptor binding
Child terms with annotated genes: type II transforming growth factor beta receptor binding (11); type I transforming growth factor beta receptor binding (12); type III transforming growth factor beta receptor binding (4)
Aspect: molecular function
Evidence codes: IBA biological aspect of ancestor; IEA electronic annotation; IPI physical interaction; ISO sequence orthology; ISS sequence or structural similarity; TAS traceable author statement

Genes annotated directly (9):
- Amh (anti-Mullerian hormone): enables, ISO; IBA
- Gdnf (glial cell line derived neurotrophic factor): enables, TAS PMID:10331972
- Lefty1 (left right determination factor 1): enables, IEA
- Lefty2 (left-right determination factor 2): enables, IEA
- Lrg1 (leucine-rich alpha-2-glycoprotein 1): enables, IPI with Tgfbr2 (has input Tgfbr2) PMID:23868260; IPI with Eng (has input Eng) PMID:23868260; IPI with Tgfbr1 (has input Tgfbr1) PMID:23868260
- Rasl11b (RAS-like, family 11, member B): enables, IPI with Tgfbr2 (has input Tgfbr2) PMID:15239668; IPI with Tgfbr1 (has input Tgfbr1) PMID:15239668
- Tgfb1 (transforming growth factor, beta 1): enables, TAS PMID:1436033; IPI with Tgfbr2 (has input Tgfbr2) PMID:17878231; IPI with Tgfbr1 (has input Tgfbr1) PMID:17878231; IEA
- Tgfb2 (transforming growth factor, beta 2): enables, IEA; ISS; ISO
- Tgfb3 (transforming growth factor, beta 3): enables, IEA

Genes annotated directly: enables, IEA; ISO (4):
Smad2, Smad3, Tgfbrap1, Usp15

Genes annotated directly: enables, ISO (4):
- Tgfbr3 (transforming growth factor, beta receptor III)
- Smurf2 (SMAD specific E3 ubiquitin protein ligase 2)
- Smurf1 (SMAD specific E3 ubiquitin protein ligase 1)
- Fkbp1a (FK506 binding protein 1a)

Further genes annotated to more specific terms (11):
Snx6 Smad7 Tgfbr2 Tgfbr3l Cd44 Eng Snx25 Fermt2 Map3k7 Tgfbr1 Smad6
